Organism: Arabidopsis thaliana
Source: AGRIS AtRegNet (part 2 of 6)

DAP-seq targets, PMID 27203113, continued:
FKBP13, RALFL33, LACS3, EMB2761, AT3G09040, AT4G24050, TCP1, WRKY40, MPK19, AT2G43340, AT1G24580, AT2G17990, AT4G30770, AT2G16250, AT1G48750, AT4G06596, AT2G03990, AT2G05025, AT3G55960, GSL04, AT4G17360, GLYI7, AT3G26147, AT1G47650, AT4G06594,
WIN2, ABCG42, AT1G65020, TPS9, AT1G77992, AT3G42545, AT1G62421, AT5G36100, AT4G07990, AT2G34655, NHD1, AT3G02590, IMPA-6, AT5G08630, AT1G27690, AT2G23321, AT4G04630, AT4G11200, FOLB3, ABCC12, AT5G04910, ABCG9, AT1G61860, AT1G29010, AT4G37553,
AT3G44140, SHM4, AT5G59830, AT2G16668, AT5G23480, AT1G19450, AT1G74440, AT4G38825, SLAH4, AT4G37190, SHI, FUT9, AT3G29255, ATHXK4, AT2G07470, AGD2, AT3G07910, AT4G06641, SK41, AT5G01210, AT5G51920, AT5G36290, CIPK2, AT1G19830, FAB1C,
AT5G53880, CJD1, AT2G15325, AT1G62550, AT3G04220, FDM1, eIF6B, AIP2, ATBFRUCT1, MAPKKK5, AT3G48240, AT1G27900, AT2G40990, AT5G17760, AT4G32990, AT3G24610, AT1G60160, AT1G48230, ABCC11, RL6, AT3G02242, AT1G11380, AT5G39240, UBP14, AT3G55640,
PID2, AT4G39345, ATK5, ETFQO, SQP1, AT2G27480, AT1G36763, AT5G47818, SEC5B, SHA, AT4G23040, AT1G06060, FC2, FUS12, AT1G06980, AT3G15518, AT4G09880, AT5G40600, AT2G13175, AT3G58000, CYP83A1, AT3G28985, PPa3, LNG1, AT3G26080,
MIR414, AT3G09360, AT5G40810, AT5G56810, AT5G09310, AT1G46336, AT1G13370, AT4G06559, AT3G03940, SPL4, AT4G13450, AT4G13650, AT3G15830, AT2G36730, AT5G26180, PHO2, AT3G33205, AT3G16600, WPP2, AT3G24670, AT2G46060, CYP81D11, AT1G10890, KNAT3, PDF1.2c,
HDA15, SPH1, AT3G43690, AT5G18130, MLO12, CDT1B, AT4G12740, AT5G52975, AT3G52360, AT5G40100, AT1G12190, AT3G12950, MRN1, AT5G28670, AT5G03610, SUVH1, AT5G04210, NRAMP3, AT5G50410, AT1G58122, AT5G28880, BSL1, AT3G46990, AT2G37510, AT5G39230,
AAP5, WLIM2b, AT1G05140, AT3G12545, DPA, AT3G62310, AT2G10260, CNGC15, AT5G22730, AT3G43432, AT4G16500, AT1G63490, GAF1, URED, EIN4, AT5G66900, AT3G07260, AT3G48020, AT1G42470, AT2G05632, AT2G30940, MT2B, AT2G34040, AT3G62460, SK21,
ESR1, EDA36, TCP4, Tic20-I, AT1G54600, AT4G07662, UBC29, BLT, ANT, RLP44, D6PKL1, HDG1, AT1G60070, AT3G53190, AT5G56380, AT5G65470, ICK3, AT5G54203, TCP12, AT4G18280, EICBP.B, AtIPCS2, AT1G74220, AT5G08540, UBP7,
CB5-E, AT5G41310, SOS2, RLP29, AT3G26800, AT3G30187, BEL10, TRM12, SSL1, AT1G31210, AT5G66950, GA20OX1, AT5G57010, AT5G26740, PIN1, RABG3B, AT1G18610, AT5G29624, AT5G21090, CYP91A2, AT1G63105, PIP2;8, CLE27, AT2G43230, AT2G28870,
AT2G16620, AT1G75400, AT3G45755, AT1G73130, AT5G01090, PPC3, AT1G07440, 4CL1, AT3G44780, AT5G07820, EMB2770, TBL36, RIC2, AT2G27460, AT1G75070, AT2G27375, AT3G57590, AGO3, AT3G31312, MIR447a, DRP4C, AT1G29520, AT3G46300, AT3G49640, PUB43,
AT1G34750, AT3G29078, AT5G24990, PP2-A12, AT1G22180, AT1G44510, AT5G65250, PAE2, ALPHA DOX2, AT2G39870, EMB2279, AT3G13404, AT1G33070, AT5G35430, LCL1, MC1, MIRO1, UGT78D2, NIK3, AT2G19100, SULTR3;4, AT1G38149, bZIP52, AOX1A, AT1G76580,
AT5G16550, AT2G35290, GSTU25, AT5G27900, AT5G14880, TRM4, AT5G44920, AT1G69470, AT2G30710, AT4G16360, ZIP1, AT3G53100, SULTR4;1, AT3G26110, AT2G27310, CW9, KAT2, AT3G11830, AT1G33030, AT5G51570, HYR1, MRL7, AT4G36640, HB33, NMT2,
GATA3, AT1G44920, AT5G35995, AT3G29130, AT1G26190, AT1G05920, bZIP70, AT1G21670, WEE1, MENG, AT5G22860, BIP1, AT3G26000, AlaAT1, AT1G72175, AT4G14695, AT3G52130, SAPX, NPR3, AT2G35820, AT2G34380, AT1G35920, FBH1, AT5G33200, AT4G35985,
CRR3, AT2G10020, AT4G18596, AT3G58800, AGO10, ARR11, NAC083, AT3G14280, AT1G52710, ERF12, AT2G36410, AT3G06890, LTI30, AT5G04350, AT3G17500, AT2G10300, AT4G38660, AT5G02725, AT5G63960, AT2G10226, AT1G30070, AT1G28100, AT4G06556, AT1G73090, AT5G49350,
MAKR3, OZS1, OCT5, AO, ARI5, HERK1, AT1G36010, EMB2785, AT5G53451, AT1G11210, AT1G22980, MIR844, AT2G13630, AT5G18755, AT5G53592, VCS, AT5G23510, ATHB-15, AT1G76460, ALP, AT3G19300, ACT9, ICS2, AT4G12580, AT1G20690,
AT4G14368, TAFII15, AT5G39095, AT3G51690, AT3G48380, ckl4, AT5G44950, VPS54, AT3G06750, ATM1, PGI1, UBC12, AT4G39140, AT1G72690, MEA, LCB1, AT1G06200, AT2G20350, PIL5, AT3G02620, UGT84B1, TCP20, PERK14, NAPRT1, AT2G20060,
HYP1, AT1G25370, HSP70, AT3G24600, AT4G12190, FOLK, AT4G19112, AT1G80360, ATP-PRT2, AtCDC48B, AT1G52350, AT2G32000, AT3G61962, Fh5, AT3G52490, GN, AT5G67550, AT3G05741, AT5G22720, AT3G28330, AT4G01505, XIF, AT1G26921, AT1G54200, AT4G30400,
AT4G01780, CML38, AT4G13495, AT5G16940, AT3G18510, AT2G30090, SVL1, AT5G22560, AT2G42040, AT1G05835, AT3G57958, AT3G59040, AT1G58390, AT3G45190, WAT1, ABCC5, AT1G77940, RR20, AT4G15990, AT1G04684, PIF7, AT2G40660, AT3G17580, AT3G17750, TOM3,
AT4G16745, AT2G30933, AT5G47980, PRMT3, AT4G31030, AT5G04980, AT1G36330, AT2G34670, AT5G01950, PYD1, WNK1, AT2G28540, AT1G55546, AT3G06840, AT5G47740, AT2G16450, AT3G50020, SSP5, AT5G57035, AT1G54215, UBC31, AT4G14350, AT3G62190, MYB50, AT5G18150,
AT5G17560, AT5G59080, AT3G49450, RH8, NUP155, AT3G06035, AT5G18190, SAL2, AT1G57850, BZO2H3, AT3G57000, AT5G07800, AT4G08960, RGXT1, AT2G43945, AT1G60640, AT5G30428, AT4G22900, AT1G27595, RAD50, AT1G09730, AT3G17740, AT5G22150, AT5G65980, BIP2,
CIPK23, ATS1, BON3, AT3G21690, AT1G15010, MSRA5, AT4G25410, AT5G65900, MIR849, AT5G58200, AT3G25480, AT3G56720, AT3G42727, NRPB6A, AT4G26400, AT4G26385, AIL7, AT3G63052, AT4G00975, EMB2763, AT2G20816, AT4G31010, AT4G35655, AT5G38155, AT1G28080,
AT5G24155, PARVUS, AT4G11810, OPT5, AT2G18150, AT5G61290, TO2, GLU1, LpxK, PLR1, AT5G31685, SC3, ATFP8, AT3G51940, scpl29, AT4G22860, BZS1, XTH15, AT5G60140, AT4G37705, RABG3E, TUB9, AT3G57570, AT4G10414, AT1G50130,
AT1G10820, APK2B, AT3G33091, AT3G42717, AT3G60965, emb2738, bHLH34, AT1G14770, TAP46, AT1G48980, GALS2, ATCHR12, AT1G10120, PRMT1A, AT3G29185, AT5G09850, AT2G16670, AT2G43090, CSLD1, AT5G24340, AT4G31450, AT1G21490, AT5G33259, mtHsc70-1, AT4G39675,
LCR62, AT5G10200, AT4G08053, RING, PMAT1, MPK16, AT5G09462, MAF5, HVA22C, AT2G10590, SRF6, AT2G20320, MUM2, AT2G21680, VTE5, AT3G30716, AT4G32272, AT5G62420, AT1G03230, AT1G24577, AT5G14011, MEF19, AT5G27550, ASG2, AT5G48110,
AT1G07580, ASA1, CAX1, UGT87A2, CCB3, AT1G73440, AT4G30820, AT4G35270, AT1G13380, 4CL5, AT5G63930, AT3G61960, BBX12, AT3G47875, AT2G34540, DUF4, DAR6, AT1G06360, AT3G19230, AT5G17650, AT1G07550, GA2OX4, AT3G27027, AT5G17980, AT1G79990,
Hsp70-2, SK19, AT2G19572, RIN1, HSFB4, AT1G31530, AT5G02590, AT1G04430, AT1G14340, AT5G15270, AT3G47890, AT1G31390, AT4G27450, CSI1, FLP1, ARI8, LETM2, BOR4, GSTU10, AT3G58880, AT2G20440, LUP1, AT2G32040, AT2G12500, AT3G57450,
NAC050, AT2G15730, PDC3, AT3G43780, SHW1, AT1G29780, BPC7, AT5G44416, AT5G41940, AT1G29965, AT5G07580, HHP3, AT5G59105, AT3G52900, AT4G18440, AT5G45745, PIP2;5, AT2G39500, AT5G40545, AT1G73610, AT3G54080, SPS2F, AT1G74320, AT1G49360, AT1G09710,
AT5G50115, EPS1, RALFL17, AT5G07020, AT1G73400, AT5G38500, AT1G70990, PHT1;2, AT3G51890, AT5G57610, AT4G23840, AT2G28720, AT1G79540, UPL6, AT3G04250, AT1G77122, TTG2, AT5G63460, AT3G46800, AT1G67050, HRS1, ICME-LIKE1, AT1G49170, AT5G46980, AT4G08263,
LUP2, AT4G38050, AT3G31367, AT5G59020, GDU7, AT3G06280, AT2G22941, AtkdsA1, AT1G36922, AT5G23390, AT1G61270, SEP2, PR-1-LIKE, AT3G43444, SK2, AT2G30942, AT4G13630, AT4G25170, AT4G37100, PLA-I{gamma}1, RSZ22a, STI, TRM24, AGY1, AT1G70400,
AT5G43800, AT4G35380, MES1, AT1G78250, PLT1, AT4G34800, AT5G28410, BRG1, AT1G75600, A/N-InvD, AT2G28320, scpl31, AT3G18700, AT4G21215, AT3G57880, AT3G50560, AT4G09146, TLP9, YLS5, CES, AT3G54570, AT1G36290, AT4G30130, CRK4, AT5G44170,
EMB3113, MRL1, AT4G11175, AT1G54240, AT3G44010, AT4G00467, G4, AT5G44260, AT1G79190, AT3G28923, MEE9, AT3G04445, AT4G14470, ZPR2, TRM28, AT2G39210, AT1G23530, AT1G16750, CRF1, AT3G55870, AT4G07415, AT3G61723, EMB3006, AT1G76110, AT3G28630,
AT4G01455, EMB2656, FBP, AT1G48210, ABCB2, AT3G22520, AT5G28176, HSFA6B, AT2G12900, PBF1, CR4, BAG1, AT5G44150, AT1G33480, AT2G17880, PHYLLO, PPC2, LCR66, AT1G19025, TPS5, AT3G13680, YUC6, ASP2, AT2G14660, AT5G54010,
AT2G28150, NOGC1, AT5G42200, AT5G50860, AT3G11420, AT3G46810, AT5G26090, UMAMIT21, AT5G09270, AT1G35220, PUT4, AT5G19970, LHCB3, AFP1, AT5G12010, AT2G12510, AT2G23060, DBR1, AT5G44820, AT2G16225, PYE, LUG, AT5G56440, AT5G66340, ARPC4,
AT1G14455, AT1G33230, AT2G15180, AT1G19290, AT1G49790, AT1G30930, AT3G09310, RS27A, AT2G06940, AIM1, AGL20, AT2G03200, RPL34, AT5G25000, CRC, AT5G61610, AT1G15757, AT3G56085, AT1G52000, AT1G50570, AT4G14930, CSLA14, AT2G41390, AT5G22920, AT1G15230,
AT5G46270, AT3G13990, AT4G30780, SPS1, AT2G15630, AT2G16930, AT3G56540, AT3G59580, AT2G10540, AT5G19540, AUX1, U49.1, J2, AT5G26731, AAP4, BRL2, ZIP3, AT4G05080, MAPR3, APC8, AT5G45950, AT3G08520, AT3G46110, AT4G39190, PTAC4,
AT1G51870, ABO3, WOX1, AT1G36970, BGAL8, AT1G21530, AT1G72810, IPP2, AT1G77145, AT2G38260, AFH14, AT5G49050, CLL1, AT3G58180, CRK16, NAM, scpl18, WRKY4, AT4G25692, AT1G07473, AT5G53920, AT3G02480, AT4G27980, AT5G52940, MIR159b,
AT2G46600, AT1G08315, AT4G08360, AT3G28315, AT2G40400, AT5G57130, AT2G25690, AT2G26680, EMB2719, AT3G01750, AT2G30460, AT4G07336, AT3G16820, AT1G28160, AT4G17800, AT4G15660, AT5G23989, AT1G50440, WRKY48, DRB3, RAD52-1, TLP18.3, AT1G49032, SDG16, UGT74D1,
AT3G51470, AT1G42980, AT2G19130, AT1G47360, NRT1.1, DGK3, AT4G04360, VPS22, LHW, MSH1, AT5G64343, AT3G42890, SCPL13, AT1G78895, AT1G42888, AT1G35535, AT3G05460, ATA27, ProT3, AT2G11820, AT3G23180, APC4, AT5G11070, AT2G05640, ZFP4,
AT4G03290, MIR447b, AT4G15730, CRK20, AT5G45180, AT3G47160, AT3G45070, AT4G04632, EMF1, SYP112, FAMT, AT3G30813, AT2G36470, PDF1B, AT3G29779, PYRD, AT3G05170, AT1G50590, AT3G60520, PC-MYB1, AT5G27140, AT2G16980, AT3G44230, AT1G75900, AT1G15560,
AT4G31360, AT3G59510, KEG, LUL2, AT2G11620, AT1G47813, CYP71B7, CER3, AT4G39040, SULTR1;3, AT1G15670, AT2G10530, PRK, AT3G44935, NPH4, AT2G17140, CKI1, AT2G16380, AT5G46874, TIR1, AT2G16200, MAPKKK15, AT5G52850, MAN1, AT2G36485,
AT5G12930, AT3G63320, AT2G39170, GPDHp, ILL3, IDL3, AT1G45207, AT5G08750, AT5G53140, AT4G17000, AT5G15254, AT5G06970, MSL9, AT1G69950, PHYE, AT2G35680, SULTR1;1, AT3G29797, UMAMIT20, AT3G49440, AT1G25472, AT1G21340, AT1G58561, AT5G63640, MUB4,
NDC1, AT5G38230, AT5G67640, AT1G21500, AT3G13410, AT3G19320, AT5G21970, AT3G44280, AT5G33432, ATL2, AT3G56810, AT5G09345, CAX2, IAA15, SAT32, ACS7, LAX1, AT5G20600, UMAMIT8, KP1, AT1G36720, emb1345, AT2G16730, AT5G67430, NF-YA5,
VIN3, AT2G46375, AT1G23460, AGP15, AT2G22320, AT3G18060, AT2G06400, AT3G32940, AT4G00780, ABCG28, AT5G09876, RIP2, AT4G39690, RPL9, AT2G38680, IAA14, AT5G44910, AT2G24340, MYB26, AT5G50460, AT3G24750, AT1G73350, AT3G56890, AT3G29633, AT1G14960,
PIA1, AT5G01390, AT4G18850, TTL, AT3G28260, AT1G54220, EXPB3, AT2G34360, AT4G31020, AT4G32780, AT5G57770, TH9, OFP9, AT4G04985, XBAT35, YUC3, AT5G17900, AT4G29370, CYN, TLP11, CYSC1, DET3, AT3G29510, AT4G33620, AT4G39753,
CLE40, AT2G34890, AT3G18500, GILT, AT3G57200, Kin3, AT3G61920, AT5G20950, HB18, AT5G22930, AT1G35510, AT2G15240, AT2G25430, AT5G34833, AT2G26810, AT3G30590, TPL, IDD12, AT1G60330, LHCA3, AT4G24840, CRT3, AT5G55580, AT5G17850, IRX14,
AT5G47050, AT2G15170, AT1G61370, HAC4, AT2G30220, AT2G32450, AT4G00560, AT1G55535, MIR156c, AT2G18580, AT2G46940, ATHB13, AT5G19740, AT2G06885, CYP718, AT2G04925, AT1G27180, AT5G56460, AT3G14890, AT1G68862, HAT1, GLYR2, AT1G09200, AT2G27870, AT5G51670,
MYB57, AT3G62580, FHY3, AT2G46930, GSTL2, AT5G51795, AT3G12640, AT1G15200, AT3G30703, AMK2, GATA4, UGT75B1, AT5G47730, AT4G28397, AT2G37370, GATL5, AT5G57510, AT2G16460, MYB61, AT2G18980, AT4G12334, AT2G14200, AT4G35840, AT5G12900, AT1G44286,
AT4G20200, DRD1, EB1B, MLO2, SWEET2, AT3G59765, WRKY41, AT4G19220, AT5G23920, Cand7, CHR5, MYB21, AT5G28491, STOP1, SIGE, NFC5, AT5G47430, AT4G11440, DECOY, ABA4, AT5G18770, AT1G56660, NAC058, BCA3, AT1G03590,
AT3G58580, AT1G03920, AT3G08530, AT3G12210, ESE3, AT3G23350, AT1G74680, ARI11, AT1G80540, AT2G16840, AT5G23850, AT3G13510, AT5G12060, AT3G56830, emb2170, AGL33, PKS1, IMK2, AT1G09280, BBX26, AT2G36110, AT1G51750, BAM4, AT3G04920, XTH28,
RR18, CHX18, NTL9, AT3G26872, AT2G41225, iPGAM1, SCPL49, PIP1C, NAC005, AT1G23330, AT5G35475, NF-YC7, HA6, AT3G45200, AT4G06646, EXO70E1, CER7, LCR12, AT2G16870, RABA2D, AT1G26270, AT1G43260, AT1G49370, AT1G30320, AT5G52710,
AT4G28181, AT4G08875, CLL2, AT2G39300, AT1G76780, AT1G61360, HB4, AT2G44670, GSTF7, REM22, SUB1, BGLU11, AT1G32930, AT5G56200, NHL3, AT5G05330, LrgB, AT3G52920, AT5G48290, ATSK12, NPY3, AT4G04580, AT1G80200, AT1G31220, AT2G07420,
AT1G51035, AT4G24430, PLA-I{beta]2, AT2G35570, MEE47, AT5G48465, AT5G54210, DVL21, AT5G45960, MYB64, AT2G14690, AT3G05220, AT3G61680, AT1G66900, HB53, AT3G49040, AT3G63230, AT2G19420, AT1G68552, AT3G46700, AT4G33905, AT3G32914, AT1G51340, AT1G60783, LOJ,
DBE1, LSH5, AT4G14096, TOR, MST1, AT1G04140, AT1G45020, AT5G22490, AT1G06450, AT5G55750, AT2G25800, AT2G10620, PP2AA2, PGR3, AT1G73180, ATE1, AT1G76820, PUB23, AT1G12050, AT5G18460, PUM5, AT3G51190, AT1G31319, AT5G04860, SHOC1,
AT2G46550, AT2G05950, AT4G05220, AT1G11670, RFL1, AT2G37160, PUP3, AT2G14280, AT1G36920, WRKY51, emb2746, DRB4, AT3G30837, AT5G06490, OCT1, GSTU20, BBX13, MSH3, AT1G62320, KAC2, AT1G78310, RTFL6, AT1G73530, AT4G35940, AT2G26511,
AT1G68490, AT2G41810, LSM3B, G18E, SUVH4, AT3G33130, AT1G11660, SRS2, AT5G58420, AT5G39250, AT3G42830, AT4G33420, AT4G31330, AT4G00895, AT2G24230, MES19, AT1G35183, AT1G14518, NAC101, AT4G34600, NET1A, PEX3-1, AT4G14345, GYRB2, AT5G15320,
AT3G47590, AT1G59780, AT2G34810, AT1G76590, AT2G18480, TSC10B, AT4G27590, MAPKKK16, AT5G18990, ACHT5, AL1, AT5G03900, AT1G41770, AT1G78280, AT4G33690, AT4G39270, AT1G77525, AT2G05760, J3, ARG1, CYP705A21, AT1G33450, NTL8, AT5G40510, AT3G54360,
AT5G51360, LOX3, AT5G33285, MYB86, AT1G29850, JRG21, AT1G26558, AT4G02800, AT5G34834, PROPEP4, AtMYB103, AT1G26290, AT3G02220, BGLU40, AT1G24320, AT3G30718, AT2G14180, AT3G15578, AT1G42310, AT5G07340, AT2G14520, AT4G30993, AT2G13975, AT4G27657, CPD,
AT3G59780, FAS2, AT3G57965, GRXC1, SFC, AT5G46550, AT3G33565, AT2G32760, AT5G13370, MEMB11, AT3G21470, AT1G49840, MIR166a, AT1G67105, AT2G37150, AT2G27228, LSH3, NHX1, AT3G55650, AT3G25725, AT1G01840, AT5G48480, AT5G10970, AT1G10865, ITN1,
XRCC2, TEL1, FAH2, SDT, CalS7, AT2G07042, AT5G08480, CAT4, AT4G06632, LAX3, AT1G36730, PME5, AT5G42504, BLH11, AT5G35753, STL2P, SK11, PAD4, AT3G32031, TSA1, AT1G36020, LPAT5, AT5G55565, STY46, AT3G06480,
AT1G77160, AT5G25102, AT4G25280, AT2G21430, AT5G02220, PLC9, AT5G47790, AT1G52615, AT5G57181, AT3G32925, AT1G47400, AT1G09320, AT5G28010, AT3G59190, SERAT2;2, TRFL5, OFP16, PSD3, AT5G05840, CSY3, COL9, AT2G06973, AT5G04480, F8H, AT1G29270,
AT4G15242, MYB51, GRP18, PLT2, AT4G18930, STRS2, AT4G08967, AT5G42730, AT3G09470, LHCB2.3, AT2G37470, BGAL5, ATG18H, CBF2, AT4G07747, AT3G43123, AT3G43357, SYP31, EDD1, AT4G15260, AT1G48840, AT5G37130, AT2G11778, AT4G28550, AT5G18160,
SCR, MIR842, AT3G50320, NGA4, RGE1, VAMP723, H2AXA, AT5G64150, AT3G47980, AT5G01140, AT5G19700, OPT2, AT5G52280, CLE45, AT5G06685, AT2G48020, AT3G02490, AT3G62870, AT3G13630, DTX35, AT4G03140, AT3G18450, B160, AT1G42960, AT3G62040,
CAND1, OFP6, AT3G19100, AT3G15220, APM1, AT3G13000, AT2G19460, FRA8, LBD21, PHB7, AT4G11570, AT1G11820, CRF2, DAG2, AT3G26115, AT5G65040, AT4G03300, AT4G16444, THX, AT5G01380, AT1G22060, SUE4, ATB' DELTA, AT2G19220, HB-8,
AT1G09660, AT5G10130, AT4G26675, AT4G21705, AT5G67490, AT3G04490, AT4G00525, LSU2, TIP1;3, CYP5, AT4G06474, AT3G50123, AT5G61090, AT1G70750, AT3G24200, AT5G50120, WIP4, AT4G14615, FLA11, AT3G25014, AT3G44800, AT4G31660, CAB2, GBF1, AT5G53030,
AT4G05593, CRN, BRCA1, MTM1, ARA4, AT2G11280, PUM12, RPL12-B, AT1G64470, AT5G01170, AT2G02210, AT2G36520, MYB104, AT2G26695, AT4G36750, AT5G63700, AT2G43420, AT4G12150, TSO1, AT1G47278, AT3G23040, LCR47, SCAB1, AT5G54030, AT1G78860,
YUC10, NEK1, AT2G03410, AT1G67190, AT4G30250, TPS11, AT5G01050, AT4G33820, NEK2, AT3G09630, AT3G19035, LGT9, AT4G17420, APK, Erv1, AT1G33470, AT2G07155, ZW18, AT1G06020, AT2G15700, SNZ, AT5G13240, AT1G28920, AT5G32169, BTI2,
AT1G06830, AT3G32445, AT3G59650, AT2G23700, LOG8, RGLG3, DIN2, AT2G38710, NF-YC9, AT5G01720, AT4G07790, YSL3, AT5G31845, AT4G29000, AT2G25390, TT8, AT3G19508, RMA2, ABCG16, ATL5, ALPHA-VPE, SPC98, AT5G28140, KEA1, ATK2,
FLU, HIS4, AT1G04000, HAC2, AT1G63220, AT1G15970, AGP30, AT1G73580, AR791, AT4G00840, AT1G18700, SERK4, MYB96, CSLA02, AT1G47780, RLP19, AT1G68935, ASY3, SHM3, BRH1, LCR48, cdc2cAt, XCP1, YSL1, RXF12,
AT3G63450, UVR8, AT2G44130, AT1G65010, AT4G01990, COAD, AT1G36070, AT5G12950, AT5G36300, MYB118, RR22, WRKY36, ARR6, AT5G19875, SPX4, AT2G28605, AT5G24680, NdhT, AT5G27220, HO2, AT3G11680, AT3G29577, CIPK22, AT5G25310, UMAMIT29,
GDI1, AT4G16050, AT2G22030, UMAMIT32, AT5G24390, COPT4, AT1G31355, AT2G16960, AT3G48960, GDCH, ARV2, AT5G51190, CBP20, AT4G07675, AT3G19560, AT4G10140, CKX3, AT4G19110, AT5G67140, SDE5, AT2G18938, AT4G02930, PDF1.5, AT3G53550, AT2G16385,
AT4G08490, OWL1, AT2G31560, AT4G32700, MLP31, AT4G18205, AT4G14315, PIP5K1, AT3G27180, AT1G07560, AT1G06070, AT4G11300, U2.7, AT4G07408, ADSS, AT2G22690, AT5G35400, MEF21, AT1G12660, AT5G10310, AT1G23000, AT5G28580, AT3G57360, FIP2, AT1G17940,
AT1G52155, CYP78A9, EXPA20, EDR2, APK1A, AT5G64341, AT5G32654, GPX8, ARA12, AT1G17330, AT5G08450, ADA2B, AT5G22390, AT5G05365, AT4G21902, AT5G41130, SEC8, AT2G40925, AT4G33830, COPT1, AT2G10520, MYR1, AT1G49220, AT5G55040, AT3G53170,
TWD1, TIM44-2, AT5G17600, AT3G04470, AT1G64355, AT1G19835, ALDH3I1, AT1G63850, AT4G09587, AT2G30480, SUC5, SHA1, AT3G30410, CNBT1, ADR1-L2, AT1G44790, AT1G51240, AT2G46915, AT3G12010, AT2G06170, AT3G62640, EDS5, RPN10, AT2G10990, AT5G07810,
AT2G25460, ADK1, AT4G32378, AT1G43910, VHA-E2, EDA11, UPB1, AT3G28945, AT1G34160, AT2G12450, AT5G14360, AGL46, XTH30, SPS1F, EMF2, AT3G19550, AT5G53800, AT3G02250, AT4G14160, TZP, AT4G00160, AT4G07315, CBL5, AT1G25988, CPK15,
MTO2, RABA2c, AT2G07200, AT3G25590, AT4G08593, AT2G39390, UKL2, CIPK3, ARF2, RPT5B, AT4G25620, AT5G60470, SKIP6, DRT102, AT4G09130, VLN4, AT4G00270, MMZ3, AT1G65160, AT1G72550, AT1G22460, AT2G19806, WRKY71, MAP70-2, AT4G40045,
AT4G14650, AT3G56250, AT2G13190, HPL1, LPP3, AT1G30820, AT4G20160, AT4G32670, AT1G44810, AT1G21835, XBAT34, AGL8, RRF, AT4G05170, SHH2, AT4G08945, MAP65-1, RS31, cPT8, AT2G30350, AT2G20635, AT5G16500, ALPHA-SNAP2, AT1G11170, AT4G03827,
AT1G51970, AT3G03700, AT1G69990, RKF1, AUR1, AT3G08610, AT2G47250, AT4G18950, NRB4, ITPK1, CMPG2, MSRB7, SVR7, AT5G07360, RABA3, CTR1, AAE15, AT5G26610, SS1, SAE2, CYP90D1, CYP702A8, AT5G47440, AT5G29613, PUB9,
AT5G09770, PFK7, AT5G53020, AT5G25270, SAG20, ZF2, AT1G35190, AGL23, AT3G11450, AT3G29050, AT3G49960, AT2G21020, AT3G30719, AT1G14710, AT1G63740, AT2G16955, AT1G22410, SYN3, MAP65-5, AT3G57460, AT3G17560, AT1G78170, AT1G53645, CLE43, PG2,
AT2G06985, CYCB1;4, AT4G29750, AT2G07180, AT5G18250, AT2G24330, AT4G06595, CASP, AT3G22570, CPK25, DOT5, AT5G01225, AT3G61900, HP6, AT1G37095, AT1G65760, AT1G07170, AT2G12320, TRN1, AT4G29100, AT4G17390, AT2G30050, AT2G10160, sks5, AT3G43524,
UBP11, BCP1, AT1G37120, DEG15, PIP1B, QWRF8, emb1067, KCS8, AT2G18162, AT1G55050, AT1G12250, EXPA1, AT5G18950, AT1G80140, AT3G61930, AT2G41440, AT4G04670, ABCB19, SD2-5, AT2G18876, AT5G50310, XPB1, GCD1, SGB1, AT4G07770,
PUX2, RGF4, AT2G13469, AT4G04460, AT1G56418, RLP7, ATE2F2, AT1G02890, SPT, ACA2, AT2G16140, AT1G07128, AZI1, LOH2, AT2G33845, AT3G25470, AT3G47400, AT3G45390, SPK1, AT5G49334, AT1G44770, ASP4, ADA2A, CLE4, AT4G10030,
AT1G80960, AT1G02074, AT3G54750, CRF7, AT5G46710, NRPB10, Tudor2, AT2G27330, AT4G12790, AT4G30310, ADT1, GAD4, AT3G59150, DEG14, AT5G43390, AT4G24320, CRF9, AT1G31440, EPF1, AT5G40750, AT2G28580, FLA1, AT4G33840, AT3G05390, AT1G61980,
AT4G32390, SK13, AT5G13620, AT3G45630, MYB111, AT5G66650, AGP12, AT2G11200, ILR3, AT1G14130, AT2G31390, AT3G13280, AT2G06880, AT5G40700, AT1G67328, AT1G71360, GGT3, IDH-V, PUM10, PDV1, AT2G16018, AT1G65295, AT5G58100, AT2G01275, AT3G60245,
AT5G34840, AT2G29790, AT5G60030, HB34, NEK5, AT2G44920, AT4G23432, ATH9, APT2, AT5G54067, AT3G60380, MPL1, IRX9, AT3G08570, AT5G19250, AT5G03460, AT3G43170, AT4G06477, AT1G11120, HSP17.4, AT2G41550, AT4G06699, AT4G14480, AT4G15390, AT1G06340,
AT3G33530, AT1G28240, ACA10, AT1G53039, AT1G47410, AT5G15010, ABCG30, SCY1, XCT, CBSX6, AT3G60680, ARF17, AT5G44630, AT5G28470, AT1G13680, AT1G46624, AT1G77060, AT1G52610, SCO2, HK1, DES1, UBP1B, ZWI, AT4G05060, AT1G78480,
AT1G30090, AT4G12432, AtSec20, AT1G63835, AT1G61760, CRK, AT2G24513, RTFL20, AT2G27590, AT2G32520, 5PTASE13, AT2G03640, AT1G68780, TLL1, AT1G25260, RUL1, AT3G55566, AT4G38900, Toc90, AT2G30450, AT1G23465, CLPB4, AT1G36035, AT3G52710, SLY1,
ELP6, AT5G08220, AT4G11230, AT5G18420, AT1G53770, AT1G64385, AT5G40490, AT1G31310, AT5G28897, AT1G53163, CDF1, AT3G44640, SMC6A, KTF1, LGO, AT5G60760, AT1G05150, AT3G24230, IQD27, OSM34, UBC6, AT1G72070, AT2G15010, AT3G13310, AT2G20724,
AT5G44390, AT1G22860, MGH3, PPX2, AT5G27800, GATA23, AT2G34190, AT3G15740, AT4G10860, ERD1, AT4G04340, AT3G50800, AT1G78420, AT5G48510, AT1G57650, AT1G67792, AT5G58120, RFC2, AT3G30710, AT5G27905, Lhca5, AT3G43528, CYP81D4, PP2A, AT1G43897,
AT3G61790, AT4G30330, AT5G16110, AT1G50750, AT3G16880, AT4G04180, AT1G30925, NUDT20, AT3G04010, WRI1, AL7, AT3G11580, MIR397a, AT4G12490, AT5G35560, AT1G36710, TPR9, AAPT1, AGP9, AT3G48185, BZIP60, EMB2816, AT3G09010, SNX1, UGE5,
AT1G55340, AT1G69280, AT3G32894, IQD22, CYCA2;1, AT3G49350, AT1G08350, AT4G13620, AT5G15570, AT5G56430, AT1G66250, AT5G65260, PES1, AT2G11530, EXT3, AT5G40720, AT4G07946, AT1G69210, AT1G07970, GSO1, PYK10, AT1G19115, AT5G40570, scpl22, AT3G51140,
GLR3.4, AT2G15780, CYCD1;1, CRK38, TET8, NAC032, CAX3, AT4G01897, AT2G28570, LPD1, AT2G34020, CRCK1, AT5G12470, BCAT7, GLN1.3, AT2G05935, AT1G19990, AT5G14940, EDR1, HIPP27, AT2G22220, AT4G16451, AT1G52990, AT5G57670, NYC1,
OEP7, MEKK3, MYB105, AT3G51290, AT3G09760, AT2G15500, ABCI7, AT1G35745, AT4G35370, AT5G14600, AT3G13662, PDIL1-3, AT3G49820, AT5G19095, AT1G10850, RHD1, AT4G33760, ARF10, AT5G18310, AT1G20680, AT2G28460, AT3G11880, AT1G43730, PHOT1, AT1G14180,
AT1G61030, RIC4, AT4G05616, AT1G70390, AT4G08765, AT3G06770, AT2G28690, AT5G26770, AT2G41050, CSN5A, AT2G28600, AT5G45690, AT5G06400, ELF4-L1, AT3G12915, AT4G12290, SUVR2, AT5G47030, AT3G43990, AT1G11620, AAE16, emb2410, PCB2, AT2G38995, CYP709B1,
PUCHI, AT5G22160, EMB1444, SCPL34, AT2G14090, AT4G29890, SLK2, AT3G09160, AT2G23230, AT4G00130, AT3G23700, EMB2296, OBP2, AT1G67480, AT2G05150, AT3G44440, AT3G21330, AT1G33950, NLA, AT3G49610, FRU, AT5G59450, AT1G75200, AT3G16650, AT4G11290,
PDLP6, AHP4, AT2G01913, AT3G49100, AT4G35530, AT5G62623, CYCA2;3, AT1G19715, CYP724A1, AT3G29060, RIE1, AT1G31875, AT2G04170, VIIIA, AT2G41840, NodGS, AT1G79420, AT1G49920, GLC, AT5G15040, AT1G53560, AGP17, AT1G63206, scpl20, AT2G32550,
AT3G14595, IPK2BETA, AT4G19720, AT3G46360, BGLU6, KAS III, AT2G25480, AT1G62880, AT3G20610, AT5G50020, ZAT6, AN3, AT1G60590, AT4G37235, AT1G80640, AT2G15260, AT5G44578, SmD3, AT3G63006, BGLU19, AT1G67160, KINESIN-12B, WOX5, AT4G33800, AT1G43245,
TUF, AT3G24360, AT5G17630, AT3G09505, BRI1, NAI1, BZIP27, PLP3a, AT1G68250, AT5G48130, RLP18, AT1G02210, AT2G36916, AT3G02770, PIL6, AT3G14190, AOAT2, SUS4, ECT7, AT4G22620, AT3G22620, AT4G33230, AT3G49115, AT1G71970, AT2G41250,
AT5G06060, AT4G16490, AT2G21130, AT2G31940, AT4G08395, AT2G43550, AT1G21475, AT5G50060, AT1G58420, AT3G15120, OSH1, AT4G11210, AT2G04910, AT3G27630, AT1G12423, UGT80B1, ACO3, AT5G29030, AT3G33572, CKL6, AT2G39020, AT5G26749, NRP1, ILR2, PI4K GAMMA 4

Transcription factor: OBP1 (AT3G50410)
